# DNA polymerase processivity factor activity

Organism: Mus musculus
Source: Gene Ontology annotations
Aspect: molecular function
Evidence codes: IBA biological aspect of ancestor; IEA electronic annotation; ISO sequence orthology; ISS sequence or structural similarity; NAS non-traceable author statement

An enzyme regulator activity that increases the processivity of polymerization by DNA polymerase, by allowing the polymerase to move rapidly along DNA while remaining topologically bound to it.

Genes annotated directly (2):
- Pcna (proliferating cell nuclear antigen): enables, IEA; IBA
- Polg2 (polymerase (DNA directed), gamma 2, accessory subunit): enables, ISS; IBA; IEA; ISO

Complexes and other annotated entities (1):
- PCNA homotrimer: enables, NAS PMID:24939902

Identifier: GO:0030337
Synonyms: processivity clamp
Parent terms: is a enzyme activator activity
